Organism: Mus musculus
Source: Gene Ontology annotations
Aspect: biological process
Evidence codes: IEA electronic annotation; ISO sequence orthology

Genes annotated directly (1):
- Acsf3 (acyl-CoA synthetase family member 3): involved in, IEA; ISO

GO term: malonate catabolic process
The chemical reactions and pathways resulting in the breakdown of malonate, the propanedioate ion.
Identifier: GO:0090410
Parent terms: is a dicarboxylic acid catabolic process
